Organism: Homo sapiens
Source: ChEA3 tissue library, pancreas
Content: genes co-expressed with the factor in samples of this tissue

Co-expressed genes (300):
NCKAP5L, PTOV1, CROCC, SPSB3, PACS2, PIGQ, MAU2, GGA1, RFNG, LZTS2, STK25, ABHD17A, NPEPL1, MUM1, FHIP2B, ABCC10, WBP1, CDK9, LZTR1, ZNF513, SH3GLB2, USP20, DGKQ, CC2D1A, PCBP4,
ZFTRAF1, MIB2, GSDMD, SCRN2, PICK1, RAB11FIP3, ZNF444, PHYKPL, FASTK, SEMA4C, BTBD2, LRSAM1, EML3, CSNK1G2, CYBC1, GRAMD1A, NEIL1, RHOT2, CHKB, SIN3B, EGLN2, STK11, LDB1, TECPR1, ADAMTS13,
ACAP3, HDAC10, RGS12, MAP2K7, SGSM2, MAN2C1, PIP5K1C, SHC2, FKBP8, MBD3, LAMB2, SLC39A13, RGL2, APBB3, RABEP2, MZF1, WDR81, IL17RC, SH2B1, CICP14, RFX1, IDUA, ARFGAP1, TUBGCP6, TMEM259,
INPP5E, SPPL2B, CXXC1, DMPK, TP53I13, CAPN10, DOCK6, KLC4, NAA60, SGSM3, APBA3, CTDSP1, TEPSIN, HEXD, NISCH, YJU2B, CTBP1, TYK2, CABIN1, COQ8B, TMEM175, TLE2, SPATA20, LMF1, PRR5,
POLRMT, QTRT1, IL11RA, MYL5, ULK3, MIER2, FAAP100, TBC1D17, TBKBP1, KDM4B, TSPOAP1, INTS11, PPIL2, DMWD, BRF1, THBS3, CIAO3, ABTB1, ZACN, PCED1A, PFKL, SLC25A29, ZGPAT, WASH2P, AGAP3,
TSC2, SNRNP70, PLXNA3, UBALD1, CCDC57, ZNF205, PHLDB1, MRI1, GALT, MAPK8IP3, MTMR9LP, ACCS, WDR13, TNS2, TLE5, FBLIM1, FBXW5, KIAA0930, EGFL8, LMBR1L, AHSA2P, POLM, GNAI2, SELENOO, FZR1,
VPS28, FAM193B, ZDHHC8, ZBTB48, PLA2G6, TMEM198B, MIGA2, TRMT2A, ANKRD13D, ADAMTS10, ATG16L2, RALGDS, FCHSD1, TOP3B, PLD2, ZNF692, FCGRT, ZSWIM8, EME2, LRP1, PNKP, PPP6R2, KMT2B, EVI5L, EFEMP2,
DCAF15, ZNF517, ZNF276, RAB40C, ARHGEF17, SLC38A7, SHARPIN, OGFR, PLXNB1, AKAP17A, UCKL1, PI4KAP2, PGAP6, DENND6B, E4F1, ZMIZ2, TTLL3, ANKS3, SLC49A3, GBGT1, INPPL1, LMF2, CRTC1, PCSK7, PPP1R12C,
OBSL1, MAP3K11, SMARCA4, CACNB3, LUC7L, REXO1, DNASE1, SLC27A1, FRS3, MNT, ZNF500, EXD3, ARHGEF1, SEMA6C, EBF4, YPEL3, WASH6P, SGSH, PABPN1, TEAD3, ARHGEF25, MIIP, ARHGEF16, DUS1L, PIDD1,
AKAP8L, RP5-1187M17.10, CCDC142, WASH7P, DNAH1, TRAPPC14, NRBP2, CFAP410, RAB43, SIX5, CCNL2, COQ4, MED16, LLGL2, ASPSCR1, SHFL, MAVS, ACBD4, HDAC7, MFSD12, TNXB, CAPS, MAN2B1, MYO9B, NBEAL2,
TAFAZZIN, SPRN, RTKN, ARHGEF40, PRKRIP1, ATG4B, MED25, RAB11B, NSUN5P1, LCAT, EHMT1, DENND4B, FES, ANAPC2, RABL6, CENPT, INO80E, LPAR2, CDC37, LIME1, C1orf159, KIFC2, POLL, SUGP1, CORO7,
ADAT3, CASKIN2, PNPLA7, VPS9D1, ARID5A, KANK3, CROCCP3, CLCN7, LPIN3, AGER, CPT1B, BMP1, NEURL4, MAEA, MLLT6, ECHDC2, ENGASE, CYTH2, MGRN1, CDK10, GABBR1, ATP13A1, HGS, MED15, SF3A2

Transcription factor: MXD4 (MAX dimerization protein 4)
